Set: s1pr1
Organism: Homo sapiens
Source: Harmonizome dataset GeneRIF Biological Term Annotations
Set type: biological term
Association: gene-biological term associations from literature-supported statements describing functions of genes
Measurement: association by literature curation
sphingosine-1-phosphate receptor 1. The protein encoded by this gene is structurally similar to G protein-coupled receptors and is highly expressed in endothelial cells. It binds the ligand sphingosine-1-phosphate with high affinity and high specificity, and suggested to be involved in the processes that regulate the differentiation of endothelial cells. Activation of this receptor induces cell-cell adhesion. [provided by RefSeq, Jul 2008] (NCBI Entrez Gene Database, 1901)

Genes (11):
- MIR363 (microRNA 363)
- COL3A1 (collagen type III alpha 1 chain)
- S1PR3 (sphingosine-1-phosphate receptor 3)
- HGF (hepatocyte growth factor)
- STAT3 (signal transducer and activator of transcription 3)
- SPHK1 (sphingosine kinase 1)
- MET (MET proto-oncogene, receptor tyrosine kinase)
- KDR (kinase insert domain receptor)
- ITGB4 (integrin subunit beta 4)
- COL1A1 (collagen type I alpha 1 chain)
- S1PR1 (sphingosine-1-phosphate receptor 1)
